Transcription factor: BATF2 (basic leucine zipper ATF-like transcription factor 2)
Species: Homo sapiens
Database: ChEA3 tissue library, lymphatic
Content: genes co-expressed with the factor in samples of this tissue

Co-expressed genes (300):
TMEM171, CTU1, EFCC1, PTH1R, NPM2, MCOLN1, ITPK1, ZDHHC1, AIF1L, EXTL1, GNB2, SEPTIN4, PSAP, RP11-1012A1.4, CAND2, SAMHD1, SECTM1, CD81, HSPA12B, RTN2, MAP7D1, ST3GAL4, RNF135, MMP17, ALOX15B,
IFI27, ABLIM2, TAC1, KCNJ5-AS1, FHOD1, ZFP69, DEAF1, FHL3, CD302, FCN1, C11orf68, MTND1P24, RP11-321E2.5, SLC15A3, CCDC102A, MMP14, VASP, CXCL11, MRPL17, EIF4G1, NKD2, GGT5, PHLDB1, AP2A2, MFGE8,
IFFO1, MRPL50P1, ITGA2B, RP13-34L8.7, OR6N1, S100A9, LILRB5, UBE2M, RP11-718L23.1, P2RY6, FAM27E3, IL34, TRIM9, PIGQP1, SPAG4, RP11-114H7.3, OR12D3, GPR173, VSTM2L, PAGE3, TRIQK, SPI1, IGLV8-61, RRBP1, RAB3IL1,
AC002985.3, DAAM2, P2RY13, PGAM1P1, GAPDHP68, ASB9, SYN1, SHANK3, DEFB133, NRGN, RP11-138A23.1, ADGRB3, HLFP1, PLEKHO2, KRTAP22-1, PTPRN, CRIP2, RPS10P3, CDC20P1, RP11-169E6.3, RNF130, RP11-589B3.7, OR6C76, ADAM15, RP11-804M7.2,
RP11-210K20.6, EPN1, UBE2Q1, ATN1, FGF16, BEGAIN, TLR3, CLEC4F, BLVRB, MEIS3, ZNF282, CCM2L, NPR2, COL8A2, CPPED1, RRP36, P2RY2, FAM110B, ADISSP, CMKLR1, PFN4, JPH4, RP11-47G4.1, RP11-21C4.5, SCYL1,
PPP1R42, C7, PPBP, GTF2IP22, CYP2C61P, ARHGAP23, SMIM5, OSGIN2, PRELID3BP8, FRMPD4, NES, RP11-120I21.3, SIGLEC12, RARRES2, GRN, AMPD1, PRKN, KIF7, FOXR2, RP11-321E2.6, ADCY3, RP11-812E19.10, S100A6, GU182338.2, MTND4P33,
LRRC4, NBPF17P, FCN3, P3H3, TH, SSX14P, RP11-72M10.2, RNF25, RP11-99E15.3, NADK, TGFBI, COXFA4L2, ZNF833P, UGT1A11P, OSMR, RP11-62C3.10, PLCB3, TMIGD3, RASGEF1C, COX6CP11, IGHV5-51, SDCBP, DEFB124, AC018755.16, UBE2Q2P4Y,
UBE2Q2P5Y, ARHGEF40, UFSP1, MAFB, RP11-349A22.3, LRFN4, ATP13A2, HFM1, SUSD5, LMTK1, RP3-514P16.1, SIGLEC26P, AC020983.5, IGHV3-52, IGHV3OR16-12, ZNF736P8Y, RP11-730G20.2, RP11-44F14.4, CNN3P1, FPR1, TRAF6P1, ASIP, MLLT1, RP11-215G15.4, TBC1D10B,
IRX6, RP11-288D15.1, RP11-1396O13.15, RP11-75A5.1, SLC25A6P6, RP11-510I21.1, OR7E43P, AP000721.4, RP11-191H23.1, FKBP8, CACNA1S, PTGES3P3, PABPC1P10, RP1-43O17.2, TLR8, DAZAP1, FAIM2, RP4-791C19.1, KRTAP25-1, RP11-812E19.13, KRTAP19-2, COP1, PLEKHA4, EPO, SSX19P,
FXYD6P3, PRAMEF35P, RP11-539D10.1, CFAP46, RP11-231C18.3, FGF1, AC087392.1, MAP3K11, XPNPEP2, RP11-68D16.1, UNC45B, RP11-347H15.2, HSFX1, RP11-497J7.2, OR4C50P, TM9SF3, AC016716.1, XXBAC-B562F10.12, RPL21P122, SERPINE4P, RP11-344N17.6, KCNK2, IGLV3-15, NLRX1, NCAPD2P1,
ZNF519P1, AC007041.2, IGHV4-59, ANXA11, PABPN1L, EGFL7, RP11-428G5.4, PCARE, INMT-MINDY4, VN1R87P, MYL2, RP5-935K16.2, BST2, RNF5P1, RP11-314A15.2, RP11-425D10.1, GPR88, CXorf58, KIF17, SPMIP6, RP11-392E22.3, EVC, RP5-937E21.1, PRDX5, HNRNPA1P12,
RP11-51L5.7, STK32C, OR6C75, SFTPA3P, RP11-146E13.5, STX4, RP3-495O10.1, NCF2, AP000358.5, HMGN1P20, RP11-435F17.1, RPS7P14, HCN2, RP11-366N18.5, RP11-296A16.1, TTLL11, CCL24, CYCTP, RPL28, FEZ2, GPX4, RP11-598G2.1, AC012066.1, OR5M4P, RP11-466F5.9
